olfactory bulb mitral cell layer development
Gallus gallus, Gene Ontology annotations

The progression of the olfactory bulb mitral cell layer over time from its initial formation until its mature state. The mitral cell layer is composed of pyramidal neurons whose cell bodies are located between the granule cell layer and the plexiform layer.

Identifier: GO:0061034
Parent terms: is a animal gross anatomical part developmental process; part of olfactory bulb development
Aspect: biological process
Evidence codes: IEA electronic annotation

Genes annotated directly (1):
- SALL1 (spalt like transcription factor 1): involved in, IEA
